# Lymphangioleiomyomatosis cell(LAMcore), Lung

Organism: Homo sapiens
Source: CellMarker 2.0
Tissue: Lung
Condition: normal

Marker genes (2):
- PMEL (premelanosome protein): experiment (PMID 31299246)
- CTSK (cathepsin K): experiment (PMID 31299246)

Papers: Alterations in Polyamine Metabolism in Patients With Lymphangioleiomyomatosis and Tuberous Sclerosis Complex 2-Deficient Cells. Chest 2019 (PMID 31299246)
